Organism: Homo sapiens
Source: MSigDB 2026.2.Hs, Reactome pathways

Members (27):
PTPRJ PTPRC TRAV29DV5 HLA-DRB1 CD3D HLA-DPB1 CD247 LCK TRAV19 CD3E CSK TRBV7-9 HLA-DRB3 HLA-DRA HLA-DRB4 HLA-DQB2 HLA-DPA1 TRAV8-4 TRBV12-3 HLA-DQA2 CD3G CD4 HLA-DQB1 PAG1 HLA-DRB5
PTPN22 HLA-DQA1

Gene set: REACTOME_PHOSPHORYLATION_OF_CD3_AND_TCR_ZETA_CHAINS
Phosphorylation of CD3 and TCR zeta chains
Exact source: R-HSA-202427
